# acetylpyruvate hydrolase activity

Organism: Drosophila melanogaster
Source: Gene Ontology annotations
Aspect: molecular function
Evidence codes: IBA biological aspect of ancestor; ISS sequence or structural similarity

Catalysis of the reaction: acetylpyruvate + H2O = acetate + H+ + pyruvate.

Genes annotated directly (3):
- CG5793 (uncharacterized protein): enables, ISS; IBA
- CG11251 (uncharacterized protein): enables, ISS
- CG6028 (uncharacterized protein): enables, ISS

Identifier: GO:0018773
Parent terms: is a hydrolase activity, acting on carbon-carbon bonds, in ketonic substances
